Organism: Mus musculus
Source: miEAA, GO Annotations indirect mature

microRNAs (4):
- mmu-miR-329-3p
- mmu-miR-362-3p
- mmu-miR-466i-3p
- mmu-miR-574-5p

microRNA set: corticotropin hormone receptor binding (GO:0031780)
